Organism: Mus musculus
Source: CellMarker 2.0
Tissue: Adipose tissue
Condition: normal

Marker genes (6):
- Pdgfra (platelet derived growth factor receptor, alpha polypeptide): experiment (PMID 33849777)
- PDGFRα: experiment (PMID 33849777)
- Cd24a (CD24a antigen): reported as Cd24; experiment (PMID 33849777)
- Cd34 (CD34 antigen): experiment (PMID 33849777)
- Itgb1 (integrin beta 1 (fibronectin receptor beta)): experiment (PMID 33849777)
- Atxn1 (ataxin 1): reported as Sca1; experiment (PMID 33849777)

Cell type: Mesenchymal cell, Adipose tissue
Cell Ontology: CL:0008019
Papers: A new perspective on mesenchymal-immune interactions in adipose tissue. Trends in immunology 2021 (PMID 33849777)
